ETV3L (ETS variant transcription factor 3 like)
Homo sapiens, ChEA3 tissue library, muscle

Content: genes co-expressed with the factor in samples of this tissue

Co-expressed genes (300):
OR8J3, TSEN2P1, RP11-545J16.1, AE000660.4, TRPC7, MTCYBP20, THAP12P5, OR5V1, RP11-618I10.2, OR5M7P, ZNF965P, MAGEB16, ADIPOR1P1, TAAR2, FSHB, AC152010.1, CLEC6A, SPATA31A5, RP6-22P16.1, ZNF733P, AC005609.2, RP11-59E19.3, RP11-1E11.2, OR5AM1P, GK2,
RBPJP5, CYLC1, UGT2B29P, PSMC1P13, SPATA16, USP8P1, NXF4, OR5M2P, ARHGAP42P3, CTC-499B15.1, RP11-747I9.1, LARP1BP1, FRG2DP, RP11-8L8.1, OR4L1, MTCYBP15, MTND4P27, LALBA, RNASE9, CTAGE16P, SLC17A3, MTCYBP12, FCRL4, TERF1P2, ACTR3BP2,
OR5H15, RP13-395E19.4, RP11-234B24.5, AC092646.1, OR4A5, MARK2P10, RP11-51C14.1, KYNUP3, MTND5P27, OR10T2, MARK2P11, KARS1P2, TMEM207, MAGEB6B, DUX4L13, PGBD4P6, RAB28P3, OR5D2P, RP11-626K17.5, OR6C70, ADAM20P2, CTD-3233P19.8, OR4C15, RP11-101E19.7, OR2W1,
AL672296.1, RP11-50O21.1, RP11-536C10.10, OR2L5, CFHR4, GOLGA2P1, TMPRSS3, RP11-93O17.1, TENT5D, OR9K2, GNL2P1, GALNTL5, LDHBP3, RP11-790I12.3, HTR2C, KRTAP24-1, VN1R92P, SLC39A12, OR6C66P, USP17L22, MUC7, RP11-521C20.1, POU3F4, HCFC2P1, RP11-535I24.2,
G6PC2, GXYLT1P3, THAP12P4, C18orf63, MROH2A, LUZP4, RP11-448K10.1, SLC9B1P4, OR4A1P, OR2AP1, RP11-64C12.3, SPATA31D5P, MTCO2P31, ZNF804B, OR2H1, OR10R1P, NLRP5, OR52Y1P, AGGF1P5, SERPINI2, ZNF355P, ST18, RP11-560O20.1, CYP2C44, SLITRK2,
COL6A5, FBXO47, OR10AE1P, SALL1P1, RP11-191H23.1, GOLGA8F, GOLGA6L6, TRAF6P1, UMODL1, OTP, CHIAP2, ZNF101P1, FMO10P, TMPRSS11A, CYP7A1, TCP11X2, OR5BR1P, BRS3, AC125634.1, GAPDHP56, POTEB3, AC000374.1, ENTHD1, OR5AK3P, OR8J1,
KRT18P50, GUCA1C, AP000641.1, TMEM248P1, OR2T5, C1orf87, AK4P5, HSPA8P17, RP11-107P7.6, SLCO1B1, PNPLA1, PABPC1P8, MARK2P15, RP11-341D18.2, RSU1P2, DUX4L17, GABRR3, RP13-644M16.3, OR6C3, OR7E145P, RPF2P2, RP11-80F22.8, XKR7, NPB, TMPRSS11F,
SCN10A, RP11-432I13.6, SLC25A3P1, MC2R, USP17L9P, VN2R3P, ANKRD31, RP11-10A2.1, DUX4L18, HSFY1P1, TMPRSS15, CYP4A22, GRM4, RP1-274L7.4, USH2A, SSX3, TRPC5, RP4-791C19.1, INTS6P1, OR4K11P, RP11-1134I14.2, GJA10, GOLGA8CP, TMEM239, ARMC3,
ARHGAP42P1, SVOPL, OR4A45P, ANAPC1P1, PHKBP2, RIT2, ANKRD20A10P, SLC34A1, WDR87, RP11-810F22.1, NPSR1, PIWIL1, TBX22, OR14A16, CFAP65, PHB2P1, MIPEPP2, TTLL9, TOPAZ1, GABRG2, GNGT1, ADAM2, SLC15A5, EXD1, RP11-331G2.6,
TAF1L, NLRP9, FNDC7, CDH9, OR4F6, TBC1D29P, RP3-416J7.1, HHLA1, NLRP13, DYNAP, HSD3BP1, POTED, TPM3P9, SLC22A16, ADGRG4, DSG4, HORMAD2, LRTM3, PABPC1P13, AOX3P, TCP11X1, GAD2, RP4-551E13.2, CTAGE15, SCML4,
RP11-39H3.1, HRG, ZNF72BP, GRID2, DACH2, DMRT1, NTRK3, LL0XNC01-221F2.2, SLC12A3, NBPF6, C13orf42, DCAF4L2, PRAMENP, RFX4, OR11G2, RP11-597A11.4, AMER2, CDH7, AC096553.5, OFCC1, OR4C7P, PAPOLB, TERB2, TPMTP3, RP5-828K20.1,
RP11-557C9.1, CUBNP1, GPRC6A, RP11-249L12.1, SLC30A8, AC105342.1, GABRA6, DLGAP2, OR2P1P, GABRA1, NPVF, BNIP3P41, PABPC1P12, NPAP1P3, SSX6P, ABCD1P2, ROCK1P1, SPC25, CTAGE12P, FGL1, MTHFD2P4, GS1-54N10.1, ADAM18, IRF5P1, CFHR5
